Term: Charlevoix-Saguenay spastic ataxia
Species: Homo sapiens
Database: DISEASES (Jensen lab), knowledge channel; confidence from 1 to 5
Description: An autosomal recessive cerebellar ataxia that is characterized by early onset of cerebellar ataxia, pyramidal tract signs and peripheral neuropathy, has material basis in homozygous or compound heterozygous mutation in the gene encoding the sacsin protein on chromosome 13q12.
Identifier: DOID:0050946
Synonyms: ARSACS; autosomal recessive spastic ataxia of Charlevoix-Saguenay; SACS; SACS-RELATED CONDITION; spastic ataxia 6, autosomal recessive; spastic ataxia, Charlevoix-Saguenay type
Parent terms: is a autosomal recessive cerebellar ataxia; is a spastic ataxia

Genes annotated directly (1):
- SACS (sacsin molecular chaperone): confidence 5, MedlinePlus
